RNA-binding protein and cell line: DKC1 HepG2
Species: Homo sapiens
Database: ENCODE eCLIP, as collected in the RBP Gene Set Collection v1.0
Content: genes whose RNA carries reproducible eCLIP peaks of the protein in the named cell line

Bound RNAs (680):
SNORA68, SNORA21, RPS20, SNORA36C, SNORA18, IGF2R, PRDM16, RPS3, MAEA, ZNF12, NDRG1, SNORD111B, SNORD101, SNORD20, COX7C, SNORA6, SCARNA1, MIR6516, TCF7L2, NPEPL1, SNORA67, ATG16L1, SNORD36C, PRRC2A, RPL21,
SNORA15, ITPR2, AAK1, SNORD82, ARHGEF16, RPS8, NOL11, SNORD11, SNORD42A, SNORD17, FRS2, SCARNA2, SNHG22, A2M, SNORA63, URB1, ULK4, SCARNA5, RBMS1, LRP5, RPL3, ARHGAP27, WDR43, SEC24A, TSR1,
GAS5, SNORD1B, TRIO, NEK6, SNORA66, PSKH1, SNORD7, SNORD99, CKAP5, MAPK8IP3, LAMA5, BAIAP2, DIPK1A, MAST2, BCR, SNORD22, TERC, SNORD117, SNORD8, LINC00963, EIF5, SNORD118, SNORD83A, SCARNA21B, SNORA14B,
CCT6A2P, SCARNA18, EXOC3L4, SCARNA4, CDR2, SNHG25, SNORA50C, SNORD23, UTRN, SLC25A3, MRPL3, SHANK2, ATE1, SNHG26, CSKMT, SNORD54, COL18A1, SNORD28, SCARNA8, SNORA13, MAGI1, SNORA25, CTIF, SNORD64, SNORD91A,
PTPRF, RPSA, CHFR, RPL23, SNORA11, SHANK3, DCP1A, BCAR1, ZNF605, SNORA56, TPCN2, SLC66A2, RPL5, SNORD14A, SNORD127, SNORD4A, OSCP1, SNORA63E, CYFIP1, SNORD105B, GNG7, SNORA80C, USP36, SNORA74D, SNORD62A,
MAGI1-IT1, EEF1B2, FOXP4, CEP295, UBAP2, SNORD42B, SNORD57, QRICH2, MIR3651, CARD10, SNORD45C, HSPA9, SNORA2B, MACROD1, SCARNA3, SNORA58B, SNORA1, NCAPD2, MBD2, SCARNA12, RC3H2, SNORA80A, ATP2B4, SNORD61, USP32,
SNORA49, SNORD50B, MLLT6, ATP6V1G2-DDX39B, RCC1, FASTKD4, TBC1D16, SNORA73A, SNORA11F, TNS1, TMEM11, SNORD90, AGAP1, MIR664A, CDK8, SNORA11B, SNORA79, SNORA27, SNHG10, PATJ, SNORD35B, RPH3AL, CDC42EP4, SRCAP, SNORA2A,
SNORD121A, SCARNA6, SNORA60, BUB1, TCP1, SCARNA11, CCT6A3P, RBCK1, SNORA70H, PVT1, CERS4, LARP4, SNORD45B, LMTK1, RPL4, SNORA63C, SNORA8, PKN2, HSD17B12, RPL10, SNORA71E, ANKRD11, TVP23C-CDRT4, KIZ, SNORD92,
TCEA3, SNORA63D, DYNC1LI2, YY1AP1, SNORA74B, SNORD1A, MATR3, HNF4A, SDF4, FCHSD2, WDR74, SNORD43, SNORA65, SNORD97, SNORD116-11, POLA1, snoZ196, CNOT6L, LINC01250, POR, ODC1, RANBP1, GNL3, RALGAPA2, COP1,
SNORD67, PARP16, PTTG1IP, RFC4, SLC5A9, TGFBR2, SNORA80E, SNORA11G, SNORA50B, SNORD1C, SNORA33, SNORD16, DKC1, SCARNA15, CCAR1, PTPRN2, CYGB, SNORD111, SNORD91B, BAZ2A, SNORA55, RPL32, SCARNA23, SNORA77, KHDC4,
NAP1L4, WDR4, INPP5A, BBC3, FARP1, SNORA40, PPP1R8, ZHX2, RALGAPA1, SNORA71C, ZMIZ1, DHRS3, EIPR1, SCARNA14, RNU2-2, AK3, HLF, SLC26A11, GTF2A1, NSD2, PPAN-P2RY11, SNORA72, SNHG30, AXIN2, SNORA80D,
EEF1E1, SCARNA7, SNORD45A, MSI2, CASP3, RGS12, SNORA5A, NOP53, SNHG3, SNORA24, SNORD116-26, KCNIP2, RHOT1, RPTOR, SNORA53, LRMDA, SNORD70B, APOL1, HS6ST1, TOMM20, FARSA, IARS1, SNORA74C-2, SNORA17B, SNORD98,
TRRAP, SNHG32, SNORD24, ADARB1, CEP72, ATXN7L1, SNORA78, SNORA57, EPB41L4A-AS1, STX16-NPEPL1, SNORD9, DHX8, DGLUCY, SNHG20, PHB2, CYB5R3, SNORD15B, SNORA71A, SNORA22C, NTAQ1, LINC00511, PPARA, SF3B3, GAK, SNORD52,
HDGFL2, SNORA70, SNHG12, SNORA81, SNORA50A, AHSG, RRN3P3, TPT1, CRYBB2P1, KANSL2, TACC1, SNORD2, TBL1X, CCNB1IP1, SCARNA16, SNORA58, ASGR2, RBMX, MGAT5, HSPA8, SCARNA9, RPS13, TIMM23B, MAD1L1, MCF2L,
STARD7-AS1, SCARNA20, TIMM23B-AGAP6, FLCN, SLC9D1, SNORA37, SNORD18B, MIR4449, CMIP, EIF3A, SNORD19B, SNORA31, SNORD56, SNORD12B, SMG1, SNORA7A, NACC2, MRTFB, ATP5F1B, SNORD138, ERICH1, SNORA12, RNF149, NOP58, ACTN1,
TNS3, PDXK, SNORD93, STK10, TMEM107, SNORD18C, MMP15, STXBP2, SRP14-DT, SNORA38B, SNORA54, SRGAP2, ELOF1, SRGAP2B, AGPAT3, SNORA71D, SNORA84, RERE, SNHG33, RAB3GAP1, NUP210, PRPF6, CTDSPL, SNORA36A, SH3PXD2A,
PTPRU, TXNRD2, MIR1291, DSCAML1, SNORA64, CHD3, SNORD89, SNORD116-13, MYO1D, SNORA31B, THAP9-AS1, AIMP2, FN3KRP, SNORA2C, SNORA22B, SNORD116-18, RPS11, CCDC9, RPL30, APOH, SNORA36B, PRRC2B, TAF1D, LRRC20, DDX55,
SNORA21B, AP1G1, SNORA61, INSR, IL1R1, SNHG1, FOXN3, SNORD59A, SNORD14E, LSM14B, RPL17, SNORD72, SNORA14A, SNORA74A, CHLSN, SNORA77B, NUAK1, GREB1, RPL39, SNORA51, SNORA19, SPPL2B, EIF4G2, RPL12, TSC2,
UPK3A, SNHG16, PCMTD2, EPS15L1, SNORD124, RNF213, GRTP1, CRTC1, PNPT1, RPLP2, SNORA46, DVL1, SNORD60, SNHG9, SNORA10, ZNF331, SNORD94, SNORA62, RNU12, MC1R, SNORA4, LRCH1, PTCD3, SNORA9B, VWCE,
SNORA26, SNORA32, BTBD2, ASGR1, SNHG4, SNORA22, UBAP2L, SNORD107, VAV2, SRGAP2C, ASPSCR1, MBNL2, TRAF7, FBRSL1, SNORA80B, RABGGTB, CEP170B, ARID3A, TULP4, MIR664B, SYNE3, DAAM1, SNORD14D, TNPO2, SNORA3B,
PUM1, RAB3GAP2, TRO, SCARNA10, ASCC2, EHBP1, FASN, EEF1E1-BLOC1S5, RPL37, C11orf24, ATP6V0E1, EEF2, SNHG7, CHD4, EIF1AX, SRP68, FNDC3B, SNORA52, PRPF39, NUCLEOLIN, CHD8, FREM1, GMDS, SEC14L1, P2RY8,
SNX5, ZDHHC11, NCOR2, TRAPPC9, FGFR4, MAGED2, XXYLT1, DDX39B, SNORA79B, SNORD71, RXRA, SNORD121B, SNORD51, SNORA40B, SNHG17, RNASET2, FXYD2, HAUS6, RPL18A, SNORD116-25, PABPC4, SAMD4A, SNORD15A, SNRPB, SNORA16A,
EP400, FN1, SNORD14B, SNORA69, SNORD19C, GPC3, MED27, SNORA23, TMEM167A, PPAN, PSD3, SNHG8, GGA2, PLXNB1, SNORD116-22, RPL23A, SLC17A9, SNORA30, LARGE1, SNAP47, SNHG19, CCT6A, DNASE1, CABIN1, BAG6,
SLC25A42, SNORA75, SNHG21, HDAC4, SNORD70, SNORA73B, RPS12, MED24, ZBED3, NAP1L1, CWF19L1, ZFPM1, AGRN, AACS, SNHG11, SNORD12C, ACADM, ASMTL-AS1, SNORA47, SNORD58B, RORA, EIF4A1, RPS2, CDRT4, GTF2IRD1,
MBP, SCARNA22, SNORA71B, KPNA4, CNOT1, SNORA44, LPCAT1, LINC00313, SNORA41, PARD6G, DNAJC16, SNORD3B-1, ERLIN1, LDLRAD4, MIR1248, SBNO2, MIR3609, PWAR5, SNORD63, SNORD116-23, SNORA20, SNORA48, RPL17-C18orf32, ZFAS1, PIGU,
CISD1, SEPTIN9, SNORA3A, SNORD11B, SENP3-EIF4A1, MLXIP, LIPA, TFDP1, SNORA17A, CLASP1, TRIM24, RPS5, ZNF133, SNORA24B, SEC31A, SNHG14, SCARNA21, DOCK1, SNORD102, SNORD37, SCARNA13, NOP56, NEAT1, NKD1, SNORD116-1,
FOXRED1, FAM20C, VGLL4, RNH1, PIGQ, FZR1, TIPIN, CSNK2A2, SNORA7B, SNORD10, PRKAR1B, SNORD116-12, SCARNA17, SNHG5, DANCR, SNORD36B, SNORD4B, IPO7, SNORA5C, ZGPAT, SNORA28, SNORA38, KDM4B, SNORD46, BRD9,
OVOL2, EIF4A2, RPL27A, RPL7A, UICLM
